Disease: Tn polyagglutination syndrome
Species: Xenopus laevis
Database: Alliance of Genome Resources disease annotations
Description: A hematopoietic system disease that is characterized by red blood cells that agglutinate upon exposure to almost all human sera, but not to autologous serum or the sera of newborns and has material basis in somatic mutation in the C1GALT1C1 gene on chromosome Xq24.
Identifier: DOID:0080520
Synonyms: Galactosyltransferase Deficiency; POLYAGGLUTINABLE ERYTHROCYTE SYNDROME; TN POLYAGGLUTINATION SYNDROME, SOMATIC; TNPS; Tn Syndrome
Parent terms: is a syndrome; is a polyagglutination
Evidence codes: IEA electronic annotation

Associated genes (2):
- c1galt1c1.S (C1GALT1 specific chaperone 1 S homeolog): implicated via orthology, IEA based on C1GALT1C1 (Hsa)
- c1galt1c1.L (C1GALT1 specific chaperone 1 L homeolog): implicated via orthology, IEA based on C1GALT1C1 (Hsa)
